Transcription factor: ZNF462 (zinc finger protein 462)
Species: Homo sapiens
Database: ChEA3 tissue library, circulatory
Content: genes co-expressed with the factor in samples of this tissue

Co-expressed genes (300):
PATJ, MARCHF6, ARHGAP44, RP11-629F19.1, PLAG1, OR51E2, UBTFL11, LDLRAD1, TCF24, HOMER2, PPIL6, GGT6, KAT7, IBA57, PAN3, Z97634.3, SENP7, OR9Q1, PER2, CIROZ, SLC3A1, RP11-401N16.2, PHACTR3, IFNL3P1, AC013470.8,
NMD3, STK31, CACNA1E, AC013474.4, RP11-492D6.3, AC004386.4, TBR1, HTATSF1P1, ARX, GAN, LRRC4C, RP11-113I24.1, MYO3B, TPM4P1, SLC25A45, LYPD4, FFAR2, SYT12, OPRK1, AC073055.2, KLHDC7A, G6PC2, METTL2A, CRB1, SENP5,
RP1-296G17.3, RP5-928E24.4, AC091493.1, SLITRK2, ASIC2, CTC-479C5.12, RIC8B, SPATA17, CPEB1, GRM3, CNOT7, PCDHB1, ABC7-42418200C9.1, RP11-484L7.1, THRB, TBX6, FAM110D, AMER3, DPP6, FZD5, ASB8, AARS1P1, ABC12-47043100G14.2, ABHD17AP7, AC003958.6,
AC004062.2, AC004866.1, AC005040.3, AC005042.1, AC005176.1, AC005176.3, AC005178.1, AC005626.3, AC005741.2, AC005777.3, AC005794.1, AC006070.12, AC006133.7, AC006328.1, AC006328.9, AC006335.10, AC006390.4, AC006499.9, AC007115.3, AC007322.1, AC007322.3, AC007322.5, AC007742.3, AC007967.2, AC007967.4,
AC008622.1, AC008641.1, AC008984.7, AC009161.1, LINC03052, AC009237.6, AC009477.7, AC009480.4, AC009491.1, AC009892.2, AC009947.5, AC009969.1, AC010086.5, AC010141.1, AC010141.6, AC010141.8, AC010154.2, AC010518.2, AC010518.3, AC011233.2, AC011380.1, AC012005.2, AC012075.1, AC012363.1, AC013410.2,
AC013442.1, AC015818.6, AC016734.1, AC018696.4, AC018880.1, AC018902.1, AC019185.3, AC022210.1, AC023274.4, AC023274.6, AC024082.3, AC026449.1, AC027124.2, AC027124.3, AC053503.2, AC055866.1, AC062016.3, AC063956.1, AC063956.2, AC068287.1, AC069499.1, AC073130.2, AC073464.6, AC078974.2, AC087499.8,
AC087651.1, AC090955.5, AC091069.1, AC091304.1, AC092170.1, AC092601.1, AC092628.3, AC097463.2, AC097499.2, AC098784.1, AC103563.3, AC103563.6, AC104581.1, AC105009.1, AC106901.1, AC112719.1, AC114755.2, AC126407.1, AC127391.3, AC133104.2, AC136616.3, AC137675.1, AC138623.1, AC171558.2, ADAM20P3,
AF196972.10, AF228730.5, AF238380.8, AGPAT5P1, AL031601.4, AL049872.1, AL135842.1, AL138751.1, AL158839.1, AL162426.1, AL356135.1, AL591704.7, AL645922.1, AP000244.11, AP000350.8, AP000567.27, AP000648.3, AP000705.6, AP000859.4, AP001506.1, AP001888.1, AP006294.2, AP1B1P2, APOOP3, ARAFP1,
ARAFP2, ARAFP3, ARL2BPP7, ARL2BPP8, ARL5AP1, ATP5MC1P8, ATP6V0E1P4, B3GNT2P1, BCRP9, BNIP3P31, BOD1P2, BOLA3P1, BPY2DP, BRD9P1, BRK1P2, BRWD1P1, BRWD1P2, BTBD7P2, BTG4P1, BUB1P1, C1QL1P1, CDRT15P5, C2orf69P4, CALML5, CDY12P,
CDY13P, CDY14P, CDY15P, CDY17P, CDY19P, CDY1B, CDY23P, CDY2B, CDY5P, CDY8P, CDY9P, CEND1P1, CFTRP3, CH17-132F21.4, CH17-184J24.2, CH17-184J24.3, CH17-184J24.4, CH17-184J24.5, CH17-212P11.6, CH17-212P11.8, CH17-220P3.1, CH17-220P3.2, CH17-220P3.3, CH17-223I5.1, CH17-223I5.10,
CH17-223I5.7, CH17-333M13.2, CH17-60O17.6, CHEK2P3, CHEK2P4, CLUHP2, COX6CP8, CR753845.1, CR759815.1, CR847794.1, CRIP1P1, CRYGEP, CRYGGP, CST11, CST9LP2, CSTP1, CT45A8, CT45A9, CT476828.1, CT476828.10, CT476828.11, CT476828.12, CT476828.13, CT476828.14, CT476828.15,
CT476828.16, CT476828.17, CT476828.18, CT476828.19, CT476828.2, CT476828.22, CT476828.23, CT476828.24, CT476828.25, CT476828.3, CT476828.4, CT476828.6, CT476828.7, CT476828.8, CT476828.9, CT47A1, CT47A10, CT47A2, CT47A3, CT47A4, CT47A5, CT47A6, CT47A7, CT47A8, CT47A9
